# NFATC2 (nuclear factor of activated T cells 2)

Organism: Homo sapiens
Source: RegNetwork

Targets (176):
ACACA ANKMY2 ANKRD28 ARAF ARHGAP5 ARL6IP5 ARMCX1 BAHD1 BBS10 CACNA1C CADM2 CAPN11 CCDC22 CCN4 CD3G CDH11 CGREF1 CHD8 CHP1 CHP2 COL16A1 CPNE1 CREBBP CRY1 CSF2
CSRNP2 CXCR5 DCAF13P3 DDR2 DDX3X DHRS11 EGLN2 EGR1 EGR3 EGR4 EHBP1L1 ELAVL4 ENPP2 EP300 ETV1 EVL FAM181A FAP FBXO2 FBXW7 FGF12 FNTB FOXB1 FOXP3 FRMPD2
FRMPD2B FSIP1 GBA1 GJA5 GLRX5 GPLD1 GSE1 GSK3B HCRT HOOK3 HOTAIRM1 HOXA2 HOXA5 HOXB5 HOXB6 ID2 IFNB1 IFNG IL1RAPL1 IL2 IL9 INHBA INO80B INO80B-WBP1 IPO11
IRF4 JAML KCNK15 LCNL1 LIFR LIMA1 LIMS1 LINC00310 LINC02872 LINC02911 LITATS1 LOC646903 LRRC41 MAPK10 MAPK11 MAPK12 MAPK13 MAPK14 MAPK8 MAPK9 MDM2 MED24 MED31 MEF2D METTL4
MIR3650 MIR601 MOSMO MST1L MTMR4 NDRG4 NET1 NFATC2 NFATC2IP NFRKB NR2F2 NR3C2 OR5H1 OR5H14 PAN3 PCBP2 PCDH12 PCDH9-AS2 PCDHB14 PCDHB7 PCDHB8 PCNX3 PIN1 PLEKHG3 PMCH
PPM1D PPP1CB PPP1R36 PPP3CA PPP3CB PPP3CC PPP3R1 PPP3R2 PRKCZ PRMT8 PSMA8 PTGS2 PTPRB PURPL RGS16 RGS4 RUNX2 SAFB SATB1 SCARNA11 SCFD1 SETD1B SF3B3 SKIDA1 SLC26A7
SLC75A1 SMAD5-AS1 SMIM3 SNORD94 SNW1 SYNPO2L TAAR2 TAF11 TAF9 TERT TLR8 TMCO1 TNF TNFAIP1 TNIP2 TOM1 TRAPPC4 USO1 USP3 VIM XRRA1 YWHAQ YWHAZ ZEB2-AS1 ZIC4
ZNF654
